Organism: Homo sapiens
Source: miEAA, NPInter mature

microRNAs (22):
- hsa-miR-526b-3p
- hsa-miR-519d-3p
- hsa-miR-186-3p
- hsa-miR-105-3p
- hsa-miR-532-3p
- hsa-miR-106a-3p
- hsa-miR-103a-2-5p
- hsa-miR-519b-3p
- hsa-miR-519a-3p
- hsa-miR-519c-3p
- hsa-miR-330-3p
- hsa-miR-603
- hsa-miR-20a-3p
- hsa-miR-483-3p
- hsa-miR-17-3p
- hsa-miR-4269
- hsa-miR-1266-5p
- hsa-miR-93-3p
- hsa-miR-106b-3p
- hsa-miR-4286
- hsa-miR-20b-3p
- hsa-miR-2115-3p

microRNA set: PRR15
